Gene list: BL360 (HLTF)
Species: Homo sapiens
Database: Harmonizome dataset NURSA Protein Complexes
Set type: protein complex
Association: protein-protein complex associations by identification of protein in complex recovered using IP-MS
Measurement: protein complex by immuno-precipitation followed by mass spectrometry

Genes (113):
ACTB, ACTC1, ACTL6A, CCAR2, CCDC9, CDC42BPA, CDC42EP4, COPZ1, CPSF7, CUL3, DDX17, DDX39A, DDX41, DDX5, DEK, DHX15, DNAJA1, DSP, DUOX1, EEF1A1, EEF1A2, EFTUD2, EIF4A2, ELOC, FAF1,
FEN1, GAPDH, GAPVD1, GOLM1, HDAC1, HLTF, HMG20B, HNRNPK, HNRNPM, HSP90AB1, HSPA1B, HSPA1L, HSPA5, HSPA6, HSPA8, HSPB1, HSPD1, IGFBP3, IPO8, KDM1A, KHDRBS1, KLHL24, LMNA, MATR3, MSH6,
MXRA5, MYL6, NDRG1, NMNAT1, NOP10, NUF2, NUMA1, PARP1, PCBP1, PCLO, PFKM, PFKP, PKD1, PRDX1, PRPF19, PSMC5, PTBP1, PTBP2, QKI, RAPGEF6, RAVER1, RBM15, RBM17, RC3H2, RFC5,
RPL11, RPL31, RPS6KA4, RPS8, RUVBL1, RUVBL2, SEPTIN9, SF3A1, SF3A2, SF3A3, SF3B1, SF3B2, SF3B3, SF3B6, SFPQ, SMARCA1, SMARCC2, SMC1A, SNRNP200, SNRPA1, SNRPD3, SNRPF, SPTBN1, TARDBP, TCOF1,
TFRC, TOP1, TOP2A, TOP2B, TRIM21, TUBA1B, TUBA3E, TUBB, TUBB4B, U2SURP, UTP18, WASL, XRCC6
